Organism: Homo sapiens
Source: Gene Ontology annotations
Aspect: biological process
Evidence codes: IEA electronic annotation; ISS sequence or structural similarity

Genes annotated directly (2):
- WNT5A (Wnt family member 5A): involved in, ISS; IEA
- ROBO2 (roundabout guidance receptor 2): involved in, ISS

Further genes annotated to more specific terms (2):
- ROBO1 (roundabout guidance receptor 1)
- SLIT2 (slit guidance ligand 2)

GO term: olfactory bulb interneuron development
The process whose specific outcome is the progression of an interneuron residing in the olfactory bulb, from its initial commitment, to the fully functional differentiated cell.
Identifier: GO:0021891
Parent terms: is a central nervous system neuron development; part of olfactory bulb interneuron differentiation
Child terms with annotated genes: postnatal olfactory bulb interneuron migration (2)
